Set: Pelizaeus-Merzbacher disease
Species: Homo sapiens
Database: Enrichr library Jensen DISEASES
Set type: genes associated with a disease
Resource: http://diseases.jensenlab.org/

Genes (19):
CNP, GPM6B, NXF5, L1CAM, PLLP, SLC16A2, TSPAN4, NXF3, KCTD16, GJC2, HYCC1, ZNF202, TCEAL1, RAB9B, IL1RAPL2, MORF4L2, GLRA4, SLC17A5, GPM6A
